SKMM2
Homo sapiens, Harmonizome dataset Achilles Cell Line Gene Essentiality Profiles

Set type: cell line
Association: gene-cell line associations by sensitivity of cell line to gene knockdown
Measurement: relative cell proliferation

Increased fitness (249):
PPP1R7, PRDM2, C4BPB, CHID1, MOGAT1, HMGB2, SCD, TUBGCP3, CHD1, H2AC12, NUMB, ZNF692, IARS1, SLC16A4, GLS2, XPOT, DDX6, SPOCK3, RHOV, RPL7, GLYR1, CPA2, COG2, EFNB2, WDSUB1,
POLDIP3, HMGB1, NSF, FBXO27, PEX3, EIF2S2, GAPDHS, ZNF791, SNRPB2, ZNF41, RP1, ALKBH7, ZNF514, GEMIN2, PTBP1, CLCA3P, ATIC, MARF1, INTS4P1, COPS5, LPGAT1, BAG2, PRTN3, UCHL3, UBA2,
BST1, RPL23A, GNS, COPS8, POM121C, GCNT2, DCTN1, COX6A1, PDE7B, HCK, RB1CC1, CHEK1, TRIM68, ST8SIA1, EIF5B, AIFM3, TREML2, RRAGC, POMGNT1, PLA2G4C, NDUFA5, ZNF556, PRSS55, HSDL1, TAMALIN,
INTS4, RPS15A, CYP24A1, FPGT, USPL1, E2F3, ID4, PRG3, NAA38, TXNL4A, PDSS1, TNKS, RECQL4, EGFL7, ARHGAP1, PPP1R2, NDUFB10, SNU13, CCNK, CNNM1, ZBTB40, SSB, GNGT2, KCTD6, RHPN2,
CDH6, SEMA3A, RDH10, LMNB1, RPS11, BCL2L11, ANP32B, PRKCE, PIP5KL1, TAS2R42, SRPK1, OR2T5, SLC7A1, ETV6, FOXK1, VAMP7, ZNF124, CACNA1I, AGA, KIF13B, WEE1, BRD1, NTSR2, ARHGEF2, GUCY2C,
PPP2CA, DHFR, ZNF140, COXFA4L2, INTS4P2, SLC2A4, MELTF, HTR1E, TGIF1, MBD1, MSRA, BACH2, CASR, KRR1, ZNF37A, PAX4, CELA2A, PPP1R3A, ABCA7, ELP1, DTX2, SIRT1, ELMO3, NCAPD2, ACO1,
KCNJ8, ATP6V1H, CUL5, RNF168, RPS19, SNRNP200, ZNF143, FBXO15, BCL2L1, ITPKA, LOC652119, OTX2, ABCB1, C5, HSD3BP4, SLC18A2, AP3D1, FBXO11, POLR2K, GPR35, KRAS, PSMB6, SERPINB5, RAPGEFL1, MCHR2,
MAGI1, ING2, ADPRH, PCGF6, STK32A, PTPRC, VARS1, MPL, UPF1, ACTB, CYC1, DR1, TRIR, GALNT6, RAB34, THBS3, IL22, RAB35, MMP8, H2AC4, PGAP1, SMPD3, RRAGA, BMP2, NCBP2,
DDX21, LILRB1, PSMA3, RPS29, OR2T1, PLAGL2, STON1, TPTE, SCGB1A1, UTP4, ANKRD49, ZFP28, ADGRL2, DNMT1, KLRB1, PTP4A2, CELF3, LONP1, TBP, ICMT, ARAP3, SEC62, SLC35F2, VPS26A, IMPACT,
RNASE8, NOD2, EBNA1BP2, MMP27, HNRNPU, NACA2, GABRA3, RPGR, ALDOA, SF3A2, SNRPB, EIF3J, STIL, ZNF420, CHST14, NAT8B, MED9, IL17A, CREG1, SNRPG, LAMA3, OR3A2, NR3C1, CBLB

Decreased fitness (257):
HPS6 TMPRSS5 GNE PPP4R1L NUMA1 UBE2G1 KCNJ11 D2HGDH SPSB1 LEFTY1 TOX2 SLC34A1 SDHC ANK1 GPR132 AP1S2 NCR1 MTMR14 SORCS2 RNF112 KCNN2 INHBC KCTD10 OR2H1 RWDD2A
ABCB11 NLK SIAE BLOC1S1-RDH5 CCL25 FREM1 TRAF3 ZNF599 AP3S1 RLF S100A6 AEBP1 APOH ANXA8 TCF3 DNAJC7 IFNA4 ANTXR1 SLC17A4 FGF8 TGFA PCLO CPNE3 CXCL10 SLC27A6
ATP6V1E2 GRIA2 CHRFAM7A PDLIM5 CYP2D6 ZNF613 GIT2 ASGR1 DNAJC6 FCRLA HOXD11 INTS12 BRI3 ILK ZNF792 DNAJB12 CSK KIFC1 IFNA6 PLPPR3 SMARCA1 BCL2 APBB3 MS4A14 CAMKV
ADGRE1 TSHZ3 MAP2K4 RPL22 AKAP10 FURIN FOSL2 ACP7 EEF1D ZCCHC3 ATP8B1 LHB NHLH2 DLG4 SBK1 CYSLTR1 ZNF775 USP21 NPTX2 DHTKD1 ADAM28 HNF4G OR1N2 BMPR2 S100A7A
SOS1 RERG KCNH3 PAX9 NQO1 IMPG2 KRT79 ADAM23 MATN3 HK2 PRDM1 CD320 CCR8 IRF4 STRN4 ERG OR3A1 BCAT1 FGF22 EPHA8 HEY2 SMPDL3A DHX38 DPM2 CST2
ROCK2 CLPB NCLN S100A13 GHSR SLC10A4 TPMT PSKH2 UBQLN1 NRG1 STK17B ZNF584 PTGIR IL2RA IVD CXCL2 BMP2K EFNA2 MMP13 LIMD1 IDH3G IFNA21 PDHA2 MAX NDST3
PPP3CA RPS6KA1 ZNF43 PTS CLCNKB BBOX1 PACSIN1 SMS STAT3 CITED2 B3GNT4 PRDM10 SEMA6D SIRT7 IRS2 RSPRY1 ATP10A TMEM234 SLK VPREB1 PLSCR1 GH2 SLC23A1 USP37 LIPE
RAB31 COL7A1 DRD2 ZNF81 FUT8 PON1 AWAT2 NGB RBMXL1 ATP5PB DUSP18 SACS MXD4 NUB1 TMPRSS4 KLRC2 RIMS3 PTAFR CALML5 CDAN1 BDH2 MOCS2 TRIP6 CDK19 GLT8D1
ZNF234 OR6B3 YWHAQ KRT6C RAB1B ITGA9 HNRNPA3P1 TARDBP THOC7 HAS1 RNF141 GABRR3 LOC441528 NR4A3 CSF3R IFNA5 MEF2A MARK3 GALR2 HLA-DQA1 GJA3 MYL4 HMGCS2 HCN3 U2AF1L4
COX7B2 ULBP3 HOXC5 CYP3A4 RTP1 PER2 HIC1 IKZF2 PPT2-EGFL8 PLXNB2 ZC3HAV1 S100A3 PDE9A RHOG SERPINA6 CD274 PSEN1 CCNB1 PTGFR RYR2 CDK10 SNX2 SP5 LTB4R KCNJ2
ATP2A2 HS3ST5 IL17RC JMJD1C INSRR HNRNPA3 STX1B
